Compound: Aluminium monostearate
Species: Homo sapiens
Database: Probes & Drugs

Targets (4):
- VDAC1 (voltage dependent anion channel 1): inhibitor
- TNNC1 (troponin C1, slow skeletal and cardiac type): stimulator
- VDAC3 (voltage dependent anion channel 3): inhibitor
- VDAC2 (voltage dependent anion channel 2): inhibitor
